GO term: terminal loop
Species: Mus musculus
Database: Gene Ontology annotations
Description: Portion of myelin-forming Schwann cell consisting of terminal cytoplasmic extensions adhered to the axon at the beginning and end of the myelin sheath.
Identifier: GO:0097456
Synonyms: terminal loop of Schwann cell
Parent terms: is a glial cell projection
Aspect: cellular component
Evidence codes: ISO sequence orthology

Genes annotated directly (1):
- Sirt2 (sirtuin 2): located in, ISO
